Organism: Schizosaccharomyces pombe
Source: Gene Ontology annotations
Aspect: cellular component
Evidence codes: EXP inferred from experiment; IBA biological aspect of ancestor; IPI physical interaction

Genes annotated directly (2):
- ppb1: part of, EXP PMID:15657058; IPI PMID:15657058; IBA
- cnb1: part of, EXP PMID:15657058; IPI PMID:15657058; IBA

GO term: calcineurin complex
A heterodimeric calcium ion and calmodulin dependent protein phosphatase composed of catalytic and regulatory subunits; the regulatory subunit is very similar in sequence to calmodulin.
Identifier: GO:0005955
Synonyms: protein phosphatase type 2B complex
Parent terms: is a protein serine/threonine phosphatase complex; is a intracellular protein-containing complex
